Organism: Mus musculus
Source: MSigDB 2026.2.Mm, GO cellular component

Members (39):
- Eml4 (echinoderm microtubule associated protein like 4)
- Psmd10 (proteasome (prosome, macropain) 26S subunit, non-ATPase, 10)
- Rap1gap2 (RAP1 GTPase activating protein 2)
- Actrt2 (actin-related protein T2)
- Capza3 (capping actin protein of muscle Z-line subunit alpha 3)
- Mns1 (meiosis-specific nuclear structural protein 1)
- H2bl1 (H2B.L histone variant 1)
- Rbm5 (RNA binding motif protein 5)
- Kif20b (kinesin family member 20B)
- Wbp2nl (WBP2 N-terminal like)
- Psma6 (proteasome subunit alpha 6)
- Dctn1 (dynactin 1)
- Acadm (acyl-Coenzyme A dehydrogenase, medium chain)
- Fabp9 (fatty acid binding protein 9, testis)
- Actl9 (actin-like 9)
- Cypt1 (cysteine-rich perinuclear theca 1)
- Actrt3 (actin related protein T3)
- Gsto2 (glutathione S-transferase omega 2)
- Dync2li1 (dynein cytoplasmic 2 light intermediate chain 1)
- Csnk2b (casein kinase 2, beta polypeptide)
- Ttc8 (tetratricopeptide repeat domain 8)
- Cptp (ceramide-1-phosphate transfer protein)
- Actl7a (actin-like 7a)
- Akt1 (Akt serine/threonine kinase 1)
- Clpx (caseinolytic mitochondrial matrix peptidase chaperone subunit)
- Ccin (calicin)
- Ift43 (intraflagellar transport 43)
- Ndufs4 (NADH:ubiquinone oxidoreductase core subunit S4)
- Actrt1 (actin-related protein T1)
- Faf1 (Fas-associated factor 1)
- Cylc1 (cylicin, basic protein of sperm head cytoskeleton 1)
- Cyb5r3 (cytochrome b5 reductase 3)
- Capzb (capping actin protein of muscle Z-line subunit beta)
- Dctn3 (dynactin 3)
- Fndc8 (fibronectin type III domain containing 8)
- Vps37a (vacuolar protein sorting 37A)
- Cylc2 (cylicin, basic protein of sperm head cytoskeleton 2)
- Ccdc66 (coiled-coil domain containing 66)
- Afg3l2 (AFG3-like AAA ATPase 2)

Gene list: GOCC_PERINUCLEAR_THECA
perinuclear theca
Exact source: GO:0033011
